fibroblast growth factor receptor activity
Rattus norvegicus, Gene Ontology annotations

Combining with a fibroblast growth factor receptor ligand and transmitting the signal across the plasma membrane to initiate a change in cell activity.

Identifier: GO:0005007
Synonyms: FGF receptor activity; FGF-activated receptor activity; FGFR; fibroblast growth factor-activated receptor activity
Parent terms: is a transmembrane receptor protein tyrosine kinase activity
Aspect: molecular function
Evidence codes: IBA biological aspect of ancestor; IDA direct assay; IEA electronic annotation; IPI physical interaction; ISO sequence orthology; ISS sequence or structural similarity; NAS non-traceable author statement; TAS traceable author statement

Genes annotated directly (5):
- Fgfr2 (fibroblast growth factor receptor 2): enables, IDA PMID:15282342; TAS PMID:7803853; IEA; IBA; 1 more
- Fgfr3 (fibroblast growth factor receptor 3): enables, NAS PMID:11444149; IDA PMID:15231666; IEA; IBA; 1 more
- Fgfr1 (Fibroblast growth factor receptor 1): enables, TAS PMID:9763444; IEA; ISS; IBA; 1 more
- Fgfrl1 (fibroblast growth factor receptor-like 1): enables, IBA; IEA; ISO
- Fgfr4 (fibroblast growth factor receptor 4): enables, IPI with UniProtKB:O54796 PMID:10766846; IPI with UniProtKB:P15655 PMID:10766846; IEA; IBA; 1 more
